Organism: Homo sapiens
Source: ChEA3 tissue library, adipose
Content: genes co-expressed with the factor in samples of this tissue

Co-expressed genes (300):
CHI3L2, PRELID3BP7, MMP8, ACTBP6, PLA2G3, ASS1P11, PANK3, PCDH18, HSD17B12, DOK6, AC098831.4, MARCO, LIMS1, RBM24, CKMT2, CHST8, GPR37, ECHDC1, USP51, SLC16A7, DLAT, ACSL3, FADS1, GAS2L3, SESN3,
FABP5P1, NCOA4, ALG9, INSIG1, REST, IDI1, MTRNR2L3, RIMS4, UBQLN1, CMB9-22P13.1, CYP4F22, FCRLA, MAPK8IP2, BBOX1, ZYG11B, APOC1, QPRT, PTPRK, RP11-1113L8.6, PPP1R3D, NDUFS1, GLRX2, MTRNR2L4, CMYA5, SLC2A14,
BCKDHB, NRBF2P4, LPAR4, CHIAP2, MMP13, RAB9B, WSB2, HMGCR, PDK1, TMTC2, ZNF804A, CCDC126, VILL, SOX4, FBXO8, NHLH1, ACAP2, STARD4, CRYBB2, PPIHP1, ATMIN, PCDH7, GAPDHP36, MTRNR2L5, MSMO1,
ACAA2, KIF21A, MICU1, KCNK3, MOGAT1, TCAIM, LNPK, SCO1, SLC30A6, DCTN4, POLR2B, GFM1, CTD-2014B16.1, HADHB, CHIA, TF, MAPK10, FABP7, REXO1L8P, AMBRA1, SV2A, DSEL, PMP2, CYP51A1, PCK1,
TMED5, ARL6, PDHX, SLC25A52, TSHR, PDSS2, AC104772.1, PEX11A, IBTK, LPIN1, UQCC1, LETM1, PRKG2, CASP7, CHP1, ACSL1, LSS, RDH11, LYPLA1, EHBP1, RDH10, FANCE, ZNF589, PLIN2, DIXDC1,
IARS2, CDH18, MVD, MRPL19, DNAJC28, TMEM69, CPT2, SLCO4C1, LPCAT3, SLC39A9, TRHDE, NKIRAS1, FDPS, H1-6, SLC39A6, C1orf185, FCRLB, ATR, HACD3, GPR180, GHITM, TEFM, TXLNG, LACTB2, RBBP9,
RMDN2, ETFA, ELOVL6, MICU2, ETFDH, ADAM18, ERV3-1, RPP25, ACER3, ACSS2, GK, HADHA, DNAH14, PPP4R2, ME1, RP11-294C11.1, GPAT3, CD96, ABCB10, CLCA2, PTCD3, REN, DPYSL4, ZNF117, TNPO1,
FAR2, GIN1, SEMA3D, SDCBPP2, TMEM169, DCPH1, MRPL44, OSBPL11, MPP7, KIAA0408, ACADM, PGM1, TMX2P1, GRM8, LGALS12, SLC16A1, HAVCR1, RP11-575G13.2, ACOT1, GPRASP3P1, CYCS, TMEM232, SUMO1P3, DUSP6, FASTKD5,
PANK1, ARL6IP1, GXYLT2, TMEM167A, SLC25A51, RP11-428G5.4, C5orf15, ANO10, H3C6, TRMT10C, FADS2, VMA21, QRSL1, UQCRFS1P1, FAM217B, THAP2, ACSL4, GFM2, DDIT4L, PDHA1, ABHD10, FDPSP5, ATP6V1A, OCA2, ABCD3,
ABCD2, RP5-874C20.7, FERRY3, SIKE1, UHMK1, MIA3, FBXO28, MTRNR2L6, PDHB, PPP2R5A, LRRC37A7P, PGRMC1, HES6, NUDT4, LZIC, APOC1P1, MIB1, ABCA4, PM20D1, ISOC1, SUCLA2, TMEM170B, ACAT2, ZNF252P, CXorf58,
TMX2, LMBRD2, CPT1B, CSRNP2, PNPLA3, CACUL1, ALAS1, RANBP6, LPL, AKAP10, SMPDL3A, DBT, ZNF184, LRRC58, ATP6V1D, ATAD1, KLHDC8B, SC5D, SLC30A9, ANKDD1B, CMTR2, UBXN2A, AC009133.22, DAZL, SLC71A1,
ZNF436, HSDL2, AP3B2, TRMT2B, CDKN2C, TOMM70, MVK, ACAD8, ZNF260, MKNK2, ADGRB2, SLC25A46, KRT79, SMG8, FASTKD1, EPHB2, PECR, UBE2W, SLC25A20, TNFSF4, PDIK1L, RHOT1, ZNF181, RP3-344J20.1, TNFSF18

Transcription factor: ZSCAN31 (zinc finger and SCAN domain containing 31)
